# SMC loading complex

Organism: Macaca mulatta
Source: Gene Ontology annotations
Aspect: cellular component
Evidence codes: IEA electronic annotation

A protein complex required for the loading of a structural maintenance of chromosome (SMC) complex, such as cohesin, condensin or SMC5/SMC6, onto DNA. Appears to be eukaryotically conserved.

Genes annotated directly (2):
- MAU2 (MAU2 sister chromatid cohesion factor): part of, IEA
- NIPBL (NIPBL cohesin loading factor): part of, IEA

Identifier: GO:0032116
Parent terms: is a nuclear protein-containing complex
Child terms with annotated genes: Scc2-Scc4 cohesin loading complex (2)
